Organism: Homo sapiens
Source: Harmonizome dataset GO Biological Process Annotations 2015
Set type: biological process

Genes (904):
ABI1 ABL1 ACADVL ACE ACSL1 ACVR1 ACVR1B ACVR2A ACVR2B ACVRL1 ADAM17 ADAM8 ADAM9 ADCY1 ADCY2 ADCY3 ADCY4 ADCY5 ADCY6 ADCY7 ADCY8 ADCY9 ADCYAP1 ADD1 ADIPOQ
ADORA1 ADORA2B ADRA2A ADRA2B ADRA2C ADRB2 AFAP1L2 AGT AHRR AIF1 AIMP2 AJUBA AKAP9 AKT1 AKT2 AKTIP ALK ALS2 ANAPC1 ANAPC10 ANAPC11 ANAPC2 ANAPC4 ANAPC5 ANAPC7
ANG ANGPT1 ANGPT4 ANKLE2 ANXA2 ARAF ARFGAP1 ARFGEF1 ARHGEF2 ARID5A ARL2BP ARNT ARRB1 ARRB2 ARRDC3 ARRDC4 ASNS ASXL2 ATF3 ATF4 ATF6 ATG10 ATG14 ATG7 ATP2B4
ATP6V0D1 AVP AVPI1 AVPR2 AXIN1 AXIN2 BAG4 BAK1 BAX BCAR3 BCL10 BCL2 BCL6 BDNF BIRC2 BIRC3 BIRC7 BMP10 BMP15 BMP2 BMP3 BMP4 BMP5 BMP6 BMP7
BMP8A BMP8B BMPR1A BMPR2 BRAF BRCA1 BRD7 BRMS1 BTRC C1QTNF2 C3 C5 C5AR1 CAB39 CACUL1 CALCA CALR CAMK1 CAMP CAPRIN2 CARD10 CARD14 CARTPT CAV1 CAV3
CCDC22 CCDC88A CCK CCL19 CCL2 CCL21 CCL5 CCN1 CCN2 CCNB1 CCND1 CCND2 CCND3 CCNK CCNQ CCNY CCR7 CD24 CD36 CD3E CD4 CD40 CD44 CD74 CD80
CD81 CDC14B CDC16 CDC20 CDC23 CDC25B CDC26 CDC27 CDC42 CDCA2 CDK1 CDK2AP1 CDK5 CDK5R1 CDK5R2 CDK5RAP3 CDK9 CDKN1A CDON CEMIP CENPE CHI3L1 CHP1 CHRNA3 CIB1
CLCF1 CLIP3 CLSPN CLU CNEP1R1 CNTF COMMD1 COPS8 CREBL2 CRH CRIPTO CRK CRKL CRLF1 CSF1 CSF1R CSF2 CSF3 CSK CSNK1D CSNK2B CSPG4 CTBP1 CTDSP2 CTF1
CTNNB1 CTR9 CUL1 CUL7 CXCL8 CXCR4 CXXC1 DAB1 DAB2 DAB2IP DAXX DBF4B DBNL DCTN1 DDIT3 DDR2 DDRGK1 DDX11 DIRAS1 DIRAS2 DISC1 DLC1 DLG1 DMRTC2 DNAJB11
DNAJB9 DNAJC3 DNMT1 DNMT3B DOCK7 DOK7 DRD2 DRD4 DUSP19 DUSP26 DVL2 DVL3 DYNAP DYRK1A ECT2 EDEM1 EDN1 EDN3 EDNRA EDNRB EED EFNA1 EFNA5 EGF EGFR
EHD4 EIF2AK2 EIF2AK3 EIF2S1 ELANE EMP2 ENG EPGN EPHA4 EPO ERBB2 ERBB3 ERBB4 ERCC6 EREG ERN1 ERP29 EXTL3 EZH2 F2 F2R FANCI FBH1 FBXO22 FBXO5
FBXW7 FCER1A FGF1 FGF10 FGF13 FGF18 FGF19 FGF2 FGF4 FGF7 FGFR1 FGFR3 FIZ1 FKBP14 FKBP1A FLCN FLT1 FLT3 FLT3LG FLT4 FNDC1 FNIP1 FNIP2 FNTA FOXP3
FPR1 FRS2 FZD1 FZD10 FZD4 FZD5 FZD8 FZR1 GAB1 GADD45A GADD45B GADD45G GAS6 GATA1 GBA1 GCG GDF1 GDF10 GDF11 GDF15 GDF2 GDF3 GDF5 GDF6 GDF7
GDF9 GFPT1 GH1 GHR GHRL GNAI2 GNG3 GOSR2 GPER1 GPRC5B GREM1 GRM1 GRM4 GRM5 GSK3A GSK3B H1-5 HACD3 HAX1 HDAC3 HDAC4 HDGF HERPUD1 HES1 HES5
HFE HGF HIPK2 HPX HRAS HSP90AB1 HSP90B1 HSPA2 HSPA5 HSPBP1 HTR2A HTR2B HYOU1 ICAM1 IFNA10 IFNA14 IFNA16 IFNA17 IFNA2 IFNA21 IFNA4 IFNA5 IFNA6 IFNA7 IFNA8
IFNB1 IFNE IFNG IFNK IFNL1 IFNW1 IGF1 IGF2 IGFBP1 IKBKG IL11 IL12A IL12B IL13 IL15 IL18 IL1B IL1RN IL2 IL20 IL21 IL23A IL23R IL24 IL3
IL31RA IL34 IL4 IL5 IL6 IL6R IL6ST ILK INHA INHBA INHBB INHBC INHBE INS INSR IQGAP1 IQGAP3 IRAK1 IRAK2 ISL1 ITGA1 ITGA5 ITGB1 ITGB1BP1 ITGB3
ITLN1 JAK2 JARID2 JDP2 JTB KAT5 KDELR3 KDR KIDINS220 KIF14 KISS1R KIT KITLG KLHDC3 KMT2A KNDC1 KRAS LACRT LAMTOR2 LAT LATS1 LCK LCP2 LEFTY1 LEFTY2
LEP LIF LMNA LPAR1 LPAR2 LPAR3 LPIN1 LRP8 LRRK1 LRRK2 LRRN3 LTF LYN MAD2L2 MADD MAGEC2 MAGED1 MAGI3 MALT1 MAP2K1 MAP2K2 MAP2K3 MAP2K4 MAP2K5 MAP2K6
MAP2K7 MAP3K1 MAP3K10 MAP3K11 MAP3K12 MAP3K13 MAP3K14 MAP3K15 MAP3K19 MAP3K2 MAP3K20 MAP3K21 MAP3K3 MAP3K4 MAP3K5 MAP3K6 MAP3K7 MAP3K8 MAP3K9 MAP4K1 MAP4K2 MAP4K5 MAPK1 MAPK10 MAPK11
MAPK14 MAPK15 MAPK3 MAPK8IP3 MAPK9 MAPKAPK2 MAPKAPK3 MAPKAPK5 MAPRE3 MARK2 MAS1 MAVS MBTPS1 MBTPS2 MDFI MDFIC MEF2C MEN1 MET MIF MLST8 MMD MMD2 MMP9 MOB2
MOS MRE11 MST1R MSTN MT3 MTA1 MTF2 MTOR MUC1 MUC20 MUL1 MUSK MYB MYDGF NAP1L2 NBN NCKAP1L NCOR1 NDFIP1 NDFIP2 NEK1 NEK10 NEURL1 NFE2 NGF
NHLRC1 NIBAN1 NIPBL NKX3-1 NOD1 NOD2 NODAL NOS1 NOS1AP NOX4 NPTN NRAS NRG1 NRG3 NRK NRP1 NSMCE3 NSMF NTF3 NTRK1 NTRK2 NTRK3 NUPR1 OGT OPRD1
OSM P2RX7 P2RY1 PAF1 PAK1 PAK2 PAK3 PARK7 PARP16 PAX7 PAXBP1 PAXIP1 PDCD10 PDE5A PDE6G PDE6H PDGFA PDGFB PDGFC PDGFRB PDIA5 PDIA6 PDPK1 PELI1 PELI2
PFN2 PHF1 PHF19 PHIP PIAS1 PIAS3 PIAS4 PIK3CA PIK3CB PIK3CG PIK3R5 PIK3R6 PILRB PIN1 PINK1 PKD1 PKD2 PKN1 PLA2G1B PLA2G6 PLAUR PLCE1 PLCG1 PLK1 PLPP3
PPARGC1A PPP1R15A PPP1R16B PPP1R7 PPP2CA PPP2R3C PPP2R5A PPP2R5B PREB PRICKLE1 PRKAA1 PRKACA PRKACB PRKACG PRKAG1 PRKAG2 PRKAR1A PRKAR1B PRKAR2A PRKAR2B PRKCA PRKCD PRKCZ PRKD1 PRKD2
PRKN PRLR PROK1 PROK2 PROM2 PROX1 PRR5 PRR5L PSEN1 PSMA1 PSMA2 PSMA3 PSMA4 PSMA5 PSMA6 PSMA7 PSMA8 PSMB1 PSMB10 PSMB11 PSMB2 PSMB3 PSMB4 PSMB5 PSMB6
PSMB7 PSMB8 PSMB9 PSMC1 PSMC2 PSMC3 PSMC4 PSMC5 PSMC6 PSMD1 PSMD10 PSMD11 PSMD12 PSMD13 PSMD14 PSMD2 PSMD3 PSMD4 PSMD5 PSMD6 PSMD7 PSMD8 PSMD9 PSME1 PSME2
PSME3 PSME4 PSMF1 PSRC1 PTEN PTK2 PTK2B PTPA PTPN1 PTPN11 PTPRC PXN RAC1 RACK1 RAD50 RAF1 RALB RAMP1 RAP1A RAP2A RAP2B RAP2C RAPGEF1 RAPGEF2 RAPGEF3
RARRES2 RASD2 RASGRP1 RASSF5 RB1CC1 RBPMS RCHY1 RELN RGCC RICTOR RIPK1 RIPK2 RIPK3 RNF111 RNF139 RNF180 RNF20 RNF40 RPS27A RPS6KA4 RPS6KA5 RPTOR RSPO1 RTF1 RUVBL2
RWDD3 S100A12 S1PR2 SAA1 SART3 SASH1 SBK2 SDC4 SEC31A SEMA4D SEMA7A SENP2 SEPTIN4 SERP1 SFRP2 SHC1 SHC2 SIRT1 SKIC8 SKP1 SLC11A1 SLC27A1 SLC51B SMAD4 SMAD7
SMPD1 SMURF1 SMYD3 SNAI2 SNCA SNW1 SNX9 SOD1 SOX4 SOX9 SPAG9 SPDYA SPHK1 SPRTN SPRY2 SQSTM1 SRC SRCIN1 SREBF1 SRPRA SRPRB SSR1 STIL STK11 STK3
STK4 STRA13 STRADA STRADB STUB1 SUMO3 SVIP SYK SYMPK SYVN1 TAB1 TAB2 TAB3 TAOK1 TAOK2 TAOK3 TATDN2 TBC1D7 TBK1 TBX1 TEK TENM1 TERF2IP TGFA TGFB1
TGFB2 TGFB3 TGFBR1 TGFBR2 THBS1 THBS4 THPO TICAM1 TLN1 TLR3 TLR4 TLR6 TLR9 TNF TNFRSF10A TNFRSF10B TNFRSF11A TNFRSF14 TNFRSF1A TNFSF11 TNFSF15 TNIK TNK2 TOLLIP TOM1L1
TOPORS TP53 TP73 TPD52L1 TPP1 TPX2 TRAF2 TRAF4 TRAF6 TRAF7 TREM2 TRIB3 TRIM67 TSPYL2 TSPYL5 TTK TXN UBA52 UBB UBC UBE2C UBE2D1 UBE2E1 UBE2L3 UBE2N
UBE2S UBE3A UCN UNC119 VANGL2 VAPB VCP VEGFA VEGFC VLDLR VTN WBP2 WFS1 WIPI1 WNK3 WNT1 WNT11 WNT3A WNT5A WNT7B XBP1 XIAP YIF1A YWHAB ZBTB17
ZEB2 ZFP91 ZP3 ZP4

Set: positive regulation of protein modification process
Any process that activates or increases the frequency, rate or extent of the covalent alteration of one or more amino acid residues within a protein. (Gene Ontology, GO_0031401)
Link: http://amigo.geneontology.org/amigo/term/GO:0031401
